Leuconostoc mesenteroides subsp. mesenteroides ATCC 8293: curated Gene Ontology annotations
Source: UniProt-GOA
Evidence codes: EXP inferred from experiment

homoserine O-acetyltransferase activity (molecular function, GO:0004414)
- metAA (Homoserine O-acetyltransferase): enables, EXP PMID:28581482
